# GO0000932 cytoplasmic mrna processing body

Organism: Mus musculus
Source: miEAA, miRWalk GO mature

microRNAs (27):
mmu-let-7a-5p mmu-let-7b-5p mmu-let-7c-5p mmu-let-7e-5p mmu-miR-122-5p mmu-miR-124-3p mmu-miR-125a-5p mmu-miR-125b-5p mmu-miR-128-3p mmu-miR-149-5p mmu-miR-15a-5p mmu-miR-17-5p mmu-miR-190a-5p mmu-miR-19b-3p mmu-miR-223-3p mmu-miR-26a-5p mmu-miR-297a-5p mmu-miR-301b-3p mmu-miR-30a-5p mmu-miR-324-3p mmu-miR-340-5p mmu-miR-362-5p mmu-miR-425-5p mmu-miR-451a mmu-miR-758-3p
mmu-miR-7b-5p mmu-miR-9-5p
